negative regulation of sensory perception of pain
Drosophila melanogaster, Gene Ontology annotations

Any process that stops, prevents or reduces the frequency, rate or extent of sensory perception of pain.

Identifier: GO:1904057
Synonyms: down regulation of nociception; down regulation of sensory perception of pain; down-regulation of nociception; down-regulation of sensory perception of pain; downregulation of nociception; downregulation of sensory perception of pain
Parent terms: is a negative regulation of nervous system process; is a regulation of sensory perception of pain
Regulates: negatively regulates sensory perception of pain
Aspect: biological process
Evidence codes: IMP mutant phenotype

Genes annotated directly (1):
- bero (belly roll): acts upstream of, IMP PMID:37309249
